Organism: Danio rerio
Source: Alliance of Genome Resources disease annotations
Evidence codes: IEA electronic annotation

Associated genes (4):
- b2m (beta-2-microglobulin): implicated via orthology, IEA based on B2M (Hsa)
- fga (fibrinogen alpha chain): implicated via orthology, IEA based on FGA (Hsa)
- lyz (lysozyme): implicated via orthology, IEA based on LYZ (Hsa)
- zmp:0000001138 (zmp:0000001138): implicated via orthology, IEA based on B2M (Hsa)

Disease: hereditary systemic amyloidosis 2
An amyloidosis that is characterized by the abnormal deposition of amyloid proteins that is located in the visceral organs, primarily the kidneys.
Identifier: DOID:0050636
Synonyms: AMYLD2; amyloidosis 8; amyloidosis VIII; familial renal amyloidosis; familial visceral amyloidosis; FAMILIAL VISCERAL AMYLOIDOSIS, OSTERTAG TYPE
Parent terms: is a autosomal dominant disease; is a Familial Amyloidosis
